microRNA set: smooth muscle cell-matrix adhesion (GO:0061302)
Species: Homo sapiens
Database: miEAA, GO Annotations indirect mature

microRNAs (39):
hsa-let-7g-5p, hsa-miR-1286, hsa-miR-1321, hsa-miR-1827, hsa-miR-1910-3p, hsa-miR-199a-5p, hsa-miR-199b-5p, hsa-miR-23a-5p, hsa-miR-23b-5p, hsa-miR-26b-5p, hsa-miR-335-5p, hsa-miR-3612, hsa-miR-3663-3p, hsa-miR-3667-3p, hsa-miR-3689d, hsa-miR-4257, hsa-miR-4510, hsa-miR-4645-5p, hsa-miR-4650-5p, hsa-miR-4673, hsa-miR-4695-5p, hsa-miR-4722-5p, hsa-miR-4739, hsa-miR-4756-5p, hsa-miR-6127,
hsa-miR-6129, hsa-miR-6130, hsa-miR-6133, hsa-miR-650, hsa-miR-6501-3p, hsa-miR-6511a-5p, hsa-miR-6734-3p, hsa-miR-6799-5p, hsa-miR-6847-5p, hsa-miR-6851-5p, hsa-miR-6868-3p, hsa-miR-6871-3p, hsa-miR-6873-5p, hsa-miR-873-5p
